nickel cation transmembrane transport
Arabidopsis thaliana, Gene Ontology annotations

The directed movement of nickel (Ni) cations across a membrane by means of some agent such as a transporter or pore.

Identifier: GO:0035444
Synonyms: nickel cation membrane transport
Parent terms: is a nickel cation transport; is a monoatomic cation transmembrane transport
Aspect: biological process
Evidence codes: IMP mutant phenotype

Genes annotated directly (1):
- IREG2 (iron regulated 2): involved in, IMP PMID:16790430
